GO term: AP-3 adaptor complex binding
Species: Xenopus tropicalis
Database: Gene Ontology annotations
Description: Binding to an AP-3 adaptor complex. The AP-3 adaptor complex is a heterotetrameric AP-type membrane coat adaptor complex that consists of beta3, delta, mu3 and sigma3 subunits and is found associated with endosomal membranes. In at least humans, the AP-3 complex can be heterogeneric due to the existence of multiple subunit isoforms encoded by different genes (beta3A and beta3B, mu3A and mu3B, and sigma3A and sigma3B).
Identifier: GO:0035651
Parent terms: is a protein-containing complex binding
Aspect: molecular function
Evidence codes: ISS sequence or structural similarity

Genes annotated directly (1):
- pi4k2a (phosphatidylinositol 4-kinase type 2 alpha): enables, ISS
